positive regulation by virus of viral protein levels in host cell (GO:0046726)
Homo sapiens, miEAA, GO Annotations indirect mature

microRNAs (109):
hsa-let-7b-5p, hsa-miR-1-3p, hsa-miR-100-5p, hsa-miR-1273h-3p, hsa-miR-128-3p, hsa-miR-1290, hsa-miR-1304-3p, hsa-miR-132-3p, hsa-miR-1324, hsa-miR-149-5p, hsa-miR-15a-5p, hsa-miR-15b-5p, hsa-miR-16-1-3p, hsa-miR-16-5p, hsa-miR-181a-5p, hsa-miR-186-5p, hsa-miR-190a-3p, hsa-miR-192-5p, hsa-miR-193b-3p, hsa-miR-195-5p, hsa-miR-20a-3p, hsa-miR-215-5p, hsa-miR-218-2-3p, hsa-miR-218-5p, hsa-miR-222-5p,
hsa-miR-24-3p, hsa-miR-26a-5p, hsa-miR-27a-3p, hsa-miR-296-3p, hsa-miR-29a-5p, hsa-miR-30a-3p, hsa-miR-30a-5p, hsa-miR-30b-5p, hsa-miR-30c-5p, hsa-miR-30d-3p, hsa-miR-30d-5p, hsa-miR-30e-3p, hsa-miR-30e-5p, hsa-miR-3147, hsa-miR-3166, hsa-miR-3192-3p, hsa-miR-3200-3p, hsa-miR-329-3p, hsa-miR-330-3p, hsa-miR-362-3p, hsa-miR-374a-5p, hsa-miR-374b-5p, hsa-miR-3920, hsa-miR-3922-5p, hsa-miR-3941,
hsa-miR-3974, hsa-miR-4257, hsa-miR-433-3p, hsa-miR-4330, hsa-miR-4425, hsa-miR-4476, hsa-miR-450b-3p, hsa-miR-4524b-3p, hsa-miR-4708-3p, hsa-miR-4724-5p, hsa-miR-4762-3p, hsa-miR-4771, hsa-miR-4781-3p, hsa-miR-4789-3p, hsa-miR-493-3p, hsa-miR-5011-5p, hsa-miR-5089-5p, hsa-miR-516a-3p, hsa-miR-516b-3p, hsa-miR-5197-3p, hsa-miR-548a-5p, hsa-miR-548ab, hsa-miR-548ad-5p, hsa-miR-548ae-5p, hsa-miR-548ak,
hsa-miR-548am-5p, hsa-miR-548ap-5p, hsa-miR-548aq-5p, hsa-miR-548ar-5p, hsa-miR-548as-5p, hsa-miR-548au-5p, hsa-miR-548ay-5p, hsa-miR-548b-5p, hsa-miR-548bb-5p, hsa-miR-548c-5p, hsa-miR-548d-5p, hsa-miR-548h-5p, hsa-miR-548i, hsa-miR-548j-5p, hsa-miR-548n, hsa-miR-548o-5p, hsa-miR-548w, hsa-miR-548y, hsa-miR-559, hsa-miR-603, hsa-miR-607, hsa-miR-615-3p, hsa-miR-6513-5p, hsa-miR-6728-5p, hsa-miR-6771-3p,
hsa-miR-6847-5p, hsa-miR-6876-5p, hsa-miR-7162-5p, hsa-miR-769-3p, hsa-miR-8485, hsa-miR-877-5p, hsa-miR-9-5p, hsa-miR-93-5p, hsa-miR-941
